# spermatogenic failure 10

Organism: Homo sapiens
Source: Rat Genome Database disease ontology annotations
Evidence codes: IAGP association of genotype and phenotype

A spermatogenic failure that is characterized by defects in the annulus or the ring-like structure located at the distal end of the flagellar midpiece the autosomal dominant inheritance of that has material basis in mutation in the SEPT12 gene on chromosome 16p13.

Genes annotated directly (1):
- SEPTIN12 (septin 12): IAGP from ClinVar; IAGP from OMIM; IAGP from ClinVar PMID:25741868

Identifier: DOID:0070178
Synonyms: spermatogenic failure with defective sperm annulus; SPGF10
Parent terms: is a autosomal dominant disease; is a spermatogenic failure
